Organism: Bos taurus
Source: Gene Ontology annotations
Aspect: biological process
Evidence codes: IEA electronic annotation; ISS sequence or structural similarity

Genes annotated directly (2):
- HPGD (15-hydroxyprostaglandin dehydrogenase): involved in, ISS
- NRIP1 (nuclear receptor interacting protein 1): involved in, IEA

GO term: ovulation
The release of a mature ovum/oocyte from an ovary.
Identifier: GO:0030728
Parent terms: is a multicellular organismal reproductive process; part of female gamete generation
Child terms with annotated genes: ovulation from ovarian follicle (1)
